Structure: ABarpapaapa
Species: Caenorhabditis elegans
Database: Alliance of Genome Resources curated wild-type expression
Description: embryonic cell
Identifier: WBbt:0006345
Parent terms: is a apoptotic cell; is a embryonic cell

Genes expressed here (2):
- elt-6 (Transcription factor elt-6): (Nematoda Life Stage, in situ reporter) PMID:11532911
- egl-18 (Putative transcription factor egl-18): (Nematoda Life Stage, in situ reporter) PMID:11532911
